# PMC4534116-13058 2015 616 MOESM3 ESM.pdf-3-IKBKB IKBKB

Organism: Homo sapiens
Source: Enrichr library Rummagene kinases
Set type: gene sets mined from supplementary tables of open-access papers
Resource: https://rummagene.com/

Genes (39):
- MMP11 (matrix metallopeptidase 11)
- MAPK12 (mitogen-activated protein kinase 12)
- MMP14 (matrix metallopeptidase 14)
- MMP15 (matrix metallopeptidase 15)
- MAPK9 (mitogen-activated protein kinase 9)
- MMP25 (matrix metallopeptidase 25)
- MMP27 (matrix metallopeptidase 27)
- CREBBP (CREB binding lysine acetyltransferase)
- MMP12 (matrix metallopeptidase 12)
- MAPK3 (mitogen-activated protein kinase 3)
- MAPK14 (mitogen-activated protein kinase 14)
- MAPK8 (mitogen-activated protein kinase 8)
- LAMA5 (laminin subunit alpha 5)
- MMP10 (matrix metallopeptidase 10)
- MMP17 (matrix metallopeptidase 17)
- MAPK7 (mitogen-activated protein kinase 7)
- LDLR (low density lipoprotein receptor)
- MMP20 (matrix metallopeptidase 20)
- MMP13 (matrix metallopeptidase 13)
- MAPK11 (mitogen-activated protein kinase 11)
- MMP21 (matrix metallopeptidase 21)
- KRAS (KRas proto-oncogene, GTPase)
- IL6 (interleukin 6)
- MMP19 (matrix metallopeptidase 19)
- MMP2 (matrix metallopeptidase 2)
- IKBKG (inhibitor of nuclear factor kappa B kinase regulatory subunit gamma)
- MMP28 (matrix metallopeptidase 28)
- IKBKE (inhibitor of nuclear factor kappa B kinase subunit epsilon)
- MMP1 (matrix metallopeptidase 1)
- MMP7 (matrix metallopeptidase 7)
- MAPK1 (mitogen-activated protein kinase 1)
- ITGA2 (integrin subunit alpha 2)
- MMP24 (matrix metallopeptidase 24)
- MMP8 (matrix metallopeptidase 8)
- JUN (Jun proto-oncogene, AP-1 transcription factor subunit)
- MMP3 (matrix metallopeptidase 3)
- MED1 (mediator complex subunit 1)
- MMP16 (matrix metallopeptidase 16)
- MAPK10 (mitogen-activated protein kinase 10)

Study: PMC4534116
